Organism: Homo sapiens
Source: Harmonizome dataset GO Biological Process Annotations 2015
Set type: biological process

Genes (14):
ADORA1, ADORA2B, ADRA2A, ADRA2C, ADRB1, ADRB2, CALCA, GUCY1A1, IRAG1, NCF1, PRKG1, PTGS2, RGS2, SOD1

Gene set: negative regulation of smooth muscle contraction
Any process that stops, prevents, or reduces the frequency, rate or extent of smooth muscle contraction. (Gene Ontology, GO_0045986)
Link: http://amigo.geneontology.org/amigo/term/GO:0045986
